Gene set: PRKAG1
Species: Homo sapiens
Database: Harmonizome dataset Pathway Commons Protein-Protein Interactions
Description: protein kinase, AMP-activated, gamma 1 non-catalytic subunit. The protein encoded by this gene is a regulatory subunit of the AMP-activated protein kinase (AMPK). AMPK is a heterotrimer consisting of an alpha catalytic subunit, and non-catalytic beta and gamma subunits. AMPK is an important energy-sensing enzyme that monitors cellular energy status. In response to cellular metabolic stresses, AMPK is activated, and thus phosphorylates and inactivates acetyl-CoA carboxylase (ACC) and beta-hydroxy beta-methylglutaryl-CoA reductase (HMGCR), key enzymes involved in regulating de novo biosynthesis of fatty acid and cholesterol. This subunit is one of the gamma regulatory subunits of AMPK. Alternatively spliced transcript variants encoding distinct isoforms have been observed. [provided by RefSeq, Jul 2008] (NCBI Entrez Gene Database, 5571)
Link: http://www.ncbi.nlm.nih.gov/gene/5571
Set type: interacting protein
Association: protein-protein associations from low-throughput or high-throughput protein-protein interaction data
Measurement: association by data aggregation

Genes (1848):
AAK1 AARS1 AASDHPPT ABCD1 ABCD3 ABCF1 ABCF3 ABI1 ABR ABRAXAS1 ABRAXAS2 ACACA ACAP2 ACIN1 ACLY ACOT11 ACOT8 ACOX1 ACSF2 ACTB ACTBL2 ACTG1 ACTG2 ACTL6A ACTN1
ACTN2 ACTN3 ACTN4 ACTR1A ACTR2 ADAM10 ADK ADNP ADRM1 AFG2A AFG2B AFG3L2 AGK AGL AGPAT5 AGRN AHCY AHNAK AIDA AIFM1 AIMP1 AIMP2 AKT1S1 ALAD ALB
ALDH18A1 ALDH1L2 ALDH2 ALDH3A2 ALYREF AMOT AMPD1 ANAPC1 ANAPC7 ANKFY1 ANKRD11 ANLN ANP32A ANXA1 ANXA11 ANXA2 ANXA3 ANXA4 ANXA5 ANXA6 ANXA7 ANXA9 AP1B1 AP1G1 AP1M2
AP1S1 AP1S3 AP2A1 AP2A2 AP2B1 AP2M1 AP3B1 AP3D1 AP3M1 AP3S1 APBB1IP APEH API5 APOB APPL2 AQR ARAF ARAP1 ARAP3 ARCN1 ARF1 ARF4 ARF5 ARF6 ARFGEF1
ARFGEF2 ARFRP1 ARG1 ARHGAP1 ARHGAP17 ARHGAP18 ARHGAP35 ARHGAP4 ARHGAP8 ARHGEF1 ARHGEF10L ARHGEF2 ARHGEF26 ARHGEF7 ARID1A ARL1 ARL15 ARL2 ARL5A ARL6IP1 ARL8A ARL8B ASAH1 ASPSCR1 ATAD1
ATAD3A ATAD3C ATG13 ATG3 ATG4B ATG5 ATG7 ATL3 ATM ATP1A1 ATP1A2 ATP1A3 ATP1A4 ATP2A1 ATP2A2 ATP2A3 ATP2B1 ATP2B2 ATP2B3 ATP2B4 ATP4A ATP5F1A ATP5F1B ATP6V0C ATP6V0D1
ATP6V1A ATP6V1B2 ATP6V1C1 ATP6V1C2 ATP6V1D ATP6V1E1 ATP6V1G1 ATP6V1H ATR ATRX ATXN10 AURKA AURKB AZI2 BABAM1 BABAM2 BAG4 BAG6 BAIAP2 BAIAP2L1 BAZ1A BAZ1B BCAP29 BCAP31 BCAS2
BCCIP BCKDHA BCL7C BCLAF1 BET1 BIN1 BLM BLOC1S1 BLOC1S2 BLOC1S4 BLOC1S5 BLOC1S6 BMP2K BNIP1 BRCC3 BRD8 BRIX1 BTAF1 BUB1 BUB1B BUB3 BZW1 BZW2 C18orf32 C1QBP
C8orf33 CAB39 CAB39L CACYBP CAD CADPS2 CALCOCO2 CALM1 CALR CAMK1D CAMK2D CAMK2G CAMKK2 CAND1 CANX CAP1 CAPG CAPN2 CAPRIN1 CAPZA1 CARD9 CARS1 CASK CASP14 CAT
CAVIN1 CBR1 CBR3 CBS CCDC50 CCNB1 CCND1 CCNT1 CCT2 CCT3 CCT4 CCT5 CCT6A CCT7 CCT8 CDC16 CDC23 CDC27 CDC37 CDC42 CDC42BPB CDC42BPG CDC42SE2 CDC5L CDC73
CDIPT CDK1 CDK11A CDK12 CDK3 CDK4 CDK5 CDK9 CDKN2AIP CENPV CEP170B CFL1 CHD1L CHD3 CHD4 CHD7 CHD8 CHEK1 CHERP CHI3L1 CHLSN CHMP1A CHMP1B CHMP2A CHMP5
CHMP6 CHP1 CIB1 CISD2 CKAP4 CKAP5 CKB CLASP2 CLCN7 CLGN CLN5 CLNS1A CLP1 CLPB CLPX CLTA CLTC CLTCL1 CNN2 CNN3 CNOT1 CNOT10 CNOT11 CNOT3 CNPY3
COA6 COG3 COG4 COG5 COL8A1 COLGALT1 COMMD3 COPA COPB1 COPB2 COPE COPG1 COPG2 COPS3 COPS5 COPS6 COPZ1 CORO7 COXFA4 CPLX1 CPNE1 CPNE3 CPSF1 CPSF2 CPSF3
CPSF4 CPSF6 CPSF7 CPT1A CREB1 CSDE1 CSE1L CSK CSNK1A1 CSNK1D CSNK2A1 CSNK2A2 CSTB CSTF3 CTNNA1 CTNNB1 CTNND1 CTPS1 CTPS2 CTSA CTTN CUL1 CUL3 CUL4A CUL4B
CUX1 CYFIP1 CYFIP2 CYRIA CYRIB DAP3 DARS1 DAZAP1 DBN1 DCD DCTN1 DCTN2 DCTN3 DDB1 DDOST DDR1 DDX1 DDX17 DDX19A DDX19B DDX20 DDX21 DDX23 DDX24 DDX27
DDX39A DDX39B DDX3X DDX41 DDX42 DDX46 DDX5 DEPDC7 DFFA DGAT2L7P DGKK DGKQ DHCR24 DHCR7 DHX15 DHX30 DHX57 DHX8 DHX9 DIAPH1 DIAPH3 DIDO1 DIS3 DKC1 DLAT
DLST DMAP1 DNAAF4 DNAJA1 DNAJA2 DNAJC10 DNAJC13 DNAJC9 DNM1 DNM1L DNM2 DNM3 DNMBP DOCK1 DOCK2 DOCK5 DOCK6 DOCK8 DOP1B DPF2 DPYSL2 DRG1 DSC1 DSG1 DSP
DST DTNBP1 DUSP3 DUT DYNC1H1 DYNC1I2 DYNC1LI1 DYNC1LI2 DYNLL1 DYNLRB1 EBNA1BP2 ECPAS ECSIT EEA1 EEF1A1 EEF1A2 EEF1B2 EEF1D EEF1G EEF2 EEFSEC EFTUD2 EGFR EHD1 EHD4
EIF2B1 EIF2B2 EIF2B3 EIF2B4 EIF2B5 EIF2D EIF2S1 EIF2S2 EIF2S3 EIF3A EIF3B EIF3C EIF3D EIF3E EIF3F EIF3G EIF3H EIF3I EIF3L EIF4A1 EIF4A2 EIF4A3 EIF4G1 EIF4G2 EIF4G3
EIF5A EIF5B EIF6 ELAVL1 ELMO2 ELMO3 ENAH ENO1 ENO2 EPB41L2 EPB41L5 EPHA2 EPHB2 EPPK1 EPRS1 EPS8 EPS8L2 EPS8L3 ERBB3 ERBIN ERGIC1 ERGIC2 ERGIC3 ERLIN1 ERLIN2
ESYT1 ESYT2 ETF1 ETV6 EWSR1 EXOC1 EXOC2 EXOC3 EXOC4 EXOC5 EXOC6 EXOC7 EXOC8 EXOSC1 EXOSC10 EXOSC2 EXOSC4 EXOSC6 EXOSC9 EXPH5 EZR FAF2 FAM120A FANCI FAR1
FASN FAU FBL FBXO22 FDFT1 FEN1 FER FERMT1 FGD3 FGD4 FHOD1 FIG4 FIP1L1 FKBP4 FKBP5 FKBP8 FLCN FLG2 FLII FLNA FLNB FLNC FLOT1 FMR1 FNBP1L
FNIP1 FRMPD3 FTSJ3 FUBP1 FUS FXR2 FYTTD1 G3BP1 G3BP2 GAA GABARAP GABARAPL2 GADD45GIP1 GAK GALC GALK1 GANAB GAPDH GAPVD1 GAR1 GARS1 GART GATAD2A GATAD2B GBA1
GBF1 GCN1 GDI2 GEMIN4 GEMIN5 GFAP GFPT1 GFPT2 GIGYF2 GLA GLDC GLRX3 GLYR1 GM2A GMPPA GMPS GNA11 GNA12 GNA13 GNA14 GNAI1 GNAI2 GNAI3 GNAL GNAO1
GNAQ GNAS GNAT3 GNB1 GNL3 GOLGA2 GOLGA7 GOLGB1 GOLIM4 GOLPH3 GOLPH3L GOLT1B GOPC GOSR1 GOSR2 GPC4 GPC6 GPRC5A GPT2 GRB2 GRIPAP1 GRK2 GRK3 GRSF1 GRTP1
GRWD1 GSDME GSK3A GSK3B GSN GSPT1 GSTP1 GTF2I GTF3C1 GTF3C2 GTF3C3 GTF3C4 GTPBP1 GTPBP4 GULP1 GYG1 GYS1 H1-0 H1-1 H1-10 H1-2 H2AC4 H2AZ2 H2BC13 H2BC21
H4C6 HACD3 HADHA HADHB HARS1 HAT1 HAUS1 HAUS3 HAX1 HBS1L HCFC1 HDAC1 HDAC2 HDAC6 HDLBP HEATR3 HEBP1 HELLS HGS HIP1 HIP1R HIRA HLA-B HLA-C HLTF
HMGB1 HNRNPA0 HNRNPA1 HNRNPA2B1 HNRNPA3 HNRNPAB HNRNPC HNRNPD HNRNPDL HNRNPF HNRNPH1 HNRNPH2 HNRNPH3 HNRNPK HNRNPL HNRNPM HNRNPR HNRNPU HNRNPUL1 HNRNPUL2 HOOK1 HOOK2 HP1BP3 HPRT1 HRNR
HSD17B10 HSD17B4 HSDL2 HSP90AA1 HSP90AA2P HSP90AA4P HSP90AB1 HSP90AB2P HSP90AB4P HSP90B1 HSPA12A HSPA1B HSPA1L HSPA4 HSPA5 HSPA6 HSPA7 HSPA8 HSPA9 HSPB1 HSPD1 HSPE1 HSPH1 HTATSF1 HTT
IARS1 IDH1 IDH2 IDS IGF2BP1 IGF2BP2 IGF2BP3 IK IKBIP IKBKB IKBKE IKBKG ILF2 ILF3 ILK ILKAP IMMT IMPDH2 INTS1 INTS12 INTS13 INTS3 IPCEF1 IPO5 IPO7
IPO8 IPO9 IQGAP1 IQGAP2 IQGAP3 IRF9 IST1 ITGB2 ITGB4 ITPK1 JAK1 JUP KARS1 KBTBD6 KCNH2 KCNN4 KCTD12 KDM1A KEAP1 KHDRBS1 KHSRP KIF11 KIF1A KIF20B KIF21A
KIF27 KIF2A KIF2C KIF4A KIF5A KIF5B KIF5C KIFBP KIFC1 KLB KLC1 KLC2 KLC4 KMT2D KNTC1 KPNA1 KPNA2 KPNB1 KRT1 KRT10 KRT13 KRT14 KRT15 KRT16 KRT17
KRT18 KRT19 KRT2 KRT24 KRT4 KRT5 KRT6A KRT6B KRT6C KRT7 KRT71 KRT73 KRT75 KRT77 KRT78 KRT8 KRT80 KRT9 KTI12 KTN1 KYAT3 LAMB2 LAMP1 LAMP2 LAMTOR3
LANCL1 LARP1 LARP4B LARS1 LCP1 LDLRAP1 LEMD3 LGALS3BP LGMN LGR5 LIMA1 LIMS1 LIN7C LLGL1 LMAN2 LMNA LMO7 LPCAT1 LPCAT2 LRBA LRCH4 LRP10 LRPPRC LRRC40 LRRC47
LRRC8C LRWD1 LSG1 LSM2 LUC7L2 LYAR LYN LYZ M6PR MAD1L1 MAD2L1 MAGED2 MAP1B MAP1LC3A MAP1S MAP2K2 MAP2K3 MAP2K4 MAP2K7 MAP3K11 MAP3K15 MAP3K5 MAP3K6 MAPK1 MAPK13
MAPK14 MAPK3 MAPK7 MAPK8 MAPK8IP3 MAPKAPK2 MAPKAPK3 MAPRE1 MARK1 MARK2 MARK3 MARK4 MARS1 MAST3 MATR3 MBD3 MCM2 MCM3 MCM4 MCM6 MDH2 MDN1 MED4 MELK MET
METTL13 MICU1 MIF MIMS1 MLEC MLF2 MLH1 MLKL MOB1B MOGS MON2 MORF4L1 MORF4L2 MOSPD2 MOV10 MPP2 MRE11 MRPL53 MSH2 MSH6 MTA2 MTHFD1 MTOR MTREX MVB12A
MVP MYBBP1A MYH9 MYL6 MYO15B MYO1E MYO1F MYO6 MYO7B MYOF NAAA NACC1 NAGLU NAP1L1 NAPA NAPG NAT10 NBN NCAPD2 NCAPG NCAPH NCKAP1L NCOA7 NCOR1 NCOR2
NCSTN NDC80 NDUFA5 NDUFS1 NEDD1 NEDD4 NEK6 NEK9 NELFB NELFCD NET1 NEU1 NF1 NF2 NFIC NIBAN1 NIBAN2 NIP7 NIPBL NIPSNAP1 NIPSNAP2 NKIRAS2 NKRF NOLC1 NOMO1
NONO NOP2 NPM1 NQO2 NR2C2 NR2F2 NR2F6 NRAS NRBP1 NRDC NSF NSMAF NSMCE3 NSUN2 NSUN5 NUAK1 NUCLEOLIN NUDC NUDT1 NUDT16L1 NUDT21 NUF2 NUMA1 NUP153 NUP155
NUP210 NUP37 NUP50 NUP88 NXF1 OBSL1 OGDH OGDHL OLA1 OPLAH ORC2 ORC3 OSBP OSBPL10 OSBPL11 OSBPL3 OSBPL8 OTULINL OXSR1 PA2G4 PABPC1 PABPC3 PABPC4 PABPN1 PACSIN2
PAICS PAK1 PAK4 PARK7 PARP1 PARP4 PARS2 PARVA PARVB PAXIP1 PBDC1 PBRM1 PCBD1 PCBP1 PCBP2 PCF11 PCTP PCYOX1 PDCD4 PDCD6 PDCD6IP PDHA1 PDHB PDIA4 PDIA6
PDLIM7 PDPK1 PDS5A PDS5B PDXK PDZD8 PELP1 PFAS PFKL PFKM PFKP PFN1 PGAM5 PGK1 PHB1 PHB2 PHGDH PHLDA2 PHLDA3 PICALM PICK1 PIGK PIK3C2B PIK3CG PIK3R1
PIK3R4 PIM1 PIN1 PITPNA PITPNB PITPNM1 PKM PKN1 PKN2 PKP3 PLA2G4A PLA2G4B PLAA PLEC PLEK2 PLEKHA1 PLEKHA2 PLEKHA5 PLEKHA7 PLEKHF2 PLEKHG3 PLEKHH1 PLIN3 PLK1 PLOD1
PLRG1 PLS1 PLS3 PMF1 PNN POFUT2 POGZ POLD1 POLE POLR1A POLR1C POLR2A POLR2E PPA1 PPA2 PPARGC1A PPIA PPL PPM1A PPM1B PPP1CA PPP1CB PPP1CC PPP1R7 PPP1R9B
PPP2CA PPP2CB PPP2R1A PPP2R1B PPP2R2A PPP2R2B PPP2R2D PPP4R3A PPP5C PPT1 PRAF2 PRDX1 PRDX2 PRDX3 PRDX4 PRDX5 PRH2 PRKAA1 PRKAA2 PRKAB1 PRKAB2 PRKACA PRKACB PRKAG2 PRKAR2A
PRKCA PRKCD PRKCI PRKCSH PRKCZ PRKDC PRMT1 PRMT5 PRPF19 PRPF4 PRPF40A PRPF6 PRPF8 PRR4 PSAP PSEN1 PSMA2 PSMA4 PSMA6 PSMA7 PSMB1 PSMB4 PSMC1 PSMC2 PSMC3
PSMC4 PSMC5 PSMC6 PSMD1 PSMD11 PSMD12 PSMD13 PSMD14 PSMD2 PSMD3 PSMD4 PSMD6 PSMD7 PSME3 PTBP1 PTK2 PTK2B PTP4A1 PTPN1 PTPN6 PTPN9 PUF60 PUM2 PURA PWP1
PYCR3 QARS RAB10 RAB11B RAB13 RAB14 RAB17 RAB18 RAB19 RAB1A RAB1B RAB20 RAB21 RAB23 RAB25 RAB2A RAB33B RAB35 RAB3GAP1 RAB3GAP2 RAB43 RAB5A RAB5B RAB5C RAB6A
RAB7A RAB8A RAB9A RABAC1 RABEP1 RABL2A RABL3 RABL6 RAC1 RACGAP1 RACK1 RAD18 RAD21 RAD50 RAE1 RALA RALB RALY RAN RANBP1 RANBP17 RANBP2 RANBP6 RANGAP1 RAP1A
RAP1GDS1 RAP2B RAPGEF4 RARS1 RASL11A RB1 RB1CC1 RBBP4 RBBP5 RBBP7 RBM10 RBM14 RBM15 RBM17 RBM28 RBM39 RBM4 RBM45 RBMX RBMXL2 RBX1 RCBTB1 RCN2 RCOR1 REPS1
RFC2 RFC3 RFC4 RFC5 RHEB RHOA RHOF RHOG RHOT1 RHOT2 RIC8A RIF1 RIMS1 RIN1 RING1 RINT1 RIOK1 RMND1 RNF2 RNH1 RNMT RNPEP RO60 ROCK1 ROCK2
RPF2 RPL10 RPL10A RPL10L RPL11 RPL12 RPL13 RPL13A RPL14 RPL15 RPL17 RPL18 RPL18A RPL19 RPL21 RPL22 RPL23 RPL23A RPL24 RPL26L1 RPL27 RPL27A RPL28 RPL3 RPL30
RPL31 RPL35A RPL36 RPL37A RPL4 RPL5 RPL6 RPL7 RPL7A RPL7L1 RPL8 RPLP0 RPLP1 RPLP2 RPN1 RPN2 RPS10 RPS11 RPS12 RPS13 RPS14 RPS15A RPS16 RPS17 RPS18
RPS19 RPS2 RPS20 RPS21 RPS23 RPS24 RPS25 RPS26 RPS27 RPS28 RPS29 RPS3 RPS3A RPS4X RPS5 RPS6 RPS6KA1 RPS6KA2 RPS6KA3 RPS6KA4 RPS6KA5 RPS6KA6 RPS6KB2 RPS7 RPS8
RPS9 RPSA RPTOR RRAS RRAS2 RRBP1 RRM1 RRP1 RRS1 RSF1 RSL1D1 RSU1 RTCB RTN3 RUFY1 RUVBL1 RUVBL2 S100A8 S100A9 SACK1H SACM1L SAR1A SART1 SART3 SCAMP1
SCAMP2 SCAMP3 SCAMP4 SCARB2 SCCPDH SCFD1 SCFD2 SCP2 SCYL1 SCYL2 SDF4 SDHA SDHB SEC22B SEC23A SEC23B SEC24A SEC24B SEC24C SEC31A SEC31B SEC61A1 SEC61B SEC61G SEC63
SEH1L SEL1L SELENBP1 SEPTIN10 SEPTIN11 SEPTIN14 SEPTIN2 SEPTIN7 SEPTIN8 SEPTIN9 SERBP1 SERPINB12 SERPINB8 SERPINH1 SETX SF3A1 SF3A3 SF3B1 SF3B2 SF3B3 SF3B4 SFPQ SFT2D2 SFT2D3 SFXN3
SFXN4 SGK3 SGPL1 SH2D3A SH3BP1 SH3GL2 SH3GLB1 SH3GLB2 SH3PXD2A SHB SHD SHMT2 SHOC2 SHROOM3 SIGMAR1 SIK2 SIK3 SKP1 SLC1A5 SLC25A11 SLC25A12 SLC25A13 SLC25A24 SLC25A3 SLC25A33
SLC25A5 SLC25A6 SLC30A9 SLC3A2 SLC7A5 SLIRP SLK SMAD2 SMAD4 SMARCA2 SMARCA4 SMARCA5 SMARCAD1 SMARCB1 SMARCC1 SMARCC2 SMARCD1 SMARCE1 SMC1A SMC2 SMC3 SMC4 SMCHD1 SMN2 SNAP23
SNAP29 SNAPIN SND1 SNF8 SNPH SNRNP200 SNRNP40 SNRNP70 SNRPA SNRPA1 SNRPB SNRPB2 SNRPC SNRPD1 SNRPD2 SNRPD3 SNRPE SNRPG SNTB2 SNUPN SNW1 SNX1 SNX12 SNX13 SNX14
SNX15 SNX17 SNX2 SNX27 SNX3 SNX4 SNX5 SNX6 SNX7 SNX8 SNX9 SPC25 SPECC1L SPR SPTAN1 SPTBN1 SQOR SQSTM1 SRP14 SRP19 SRP54 SRP68 SRP72 SRP9 SRPK1
SRPRA SRRM1 SRRM2 SRSF1 SRSF10 SRSF11 SRSF2 SRSF3 SRSF5 SRSF6 SRSF7 SSB SSBP1 SSBP3 SSR4 STAG1 STAM STAMBPL1 STARD10 STARD5 STARD7 STAT1 STAT3 STAT5A STAT5B
STAT6 STAU1 STBD1 STEAP3 STIM1 STIM2 STK10 STK11 STK3 STK33 STK38 STK39 STK4 STOML2 STRADA STRADB STRAP STX12 STX16 STX17 STX18 STX3 STX4 STX5 STX7
STXBP2 STXBP3 SUB1 SUGT1 SUN2 SUPT16H SUPV3L1 SURF4 SWAP70 SYK SYMPK SYNCRIP SYNE2 SYNJ2BP TAF12 TAF15 TAF9 TAGLN2 TANK TAOK1 TAOK3 TAP1 TAP2 TARDBP TARS1
TBC1D1 TBC1D10B TBC1D15 TBC1D17 TBC1D4 TBC1D9B TBK1 TBKBP1 TBL1XR1 TCP1 TEC TECR TEFM TELO2 TEX10 TFG TFRC TGFBRAP1 TGM3 THOC1 THOC2 THOC6 THRAP3 TIA1 TIAL1
TIMM23 TIMM50 TJP1 TJP2 TLN1 TLN2 TM9SF1 TMED1 TMED10 TMED2 TMED9 TMEM160 TMPO TNFAIP8 TNIK TNK1 TNK2 TNKS TNPO1 TNPO2 TNRC6B TOM1 TOP1 TOX4 TP53
TP53BP1 TP53BP2 TP63 TP73 TPI1 TPP1 TPR TPX2 TRA2A TRAP1 TRAPPC3 TRAPPC4 TRAPPC5 TRIM24 TRIM28 TRIP12 TRIP13 TRRAP TRUB1 TSC1 TSC2 TSG101 TSR1 TSR2 TTC19
TTI1 TTK TTN TUBA1B TUBA1C TUBA3E TUBA4A TUBAL3 TUBB TUBB1 TUBB2A TUBB3 TUBB4A TUBB4B TUBB8 TUBG1 TUBGCP2 TUBGCP3 TUFM TWF1 TXLNA TXLNG TXN U2AF1 U2AF2
U2SURP UBA1 UBA5 UBA52 UBA7 UBC UBE2M UBE2N UBE2Q1 UBE3C UBL4A UBXN1 UCHL3 UCHL5 UGGT2 UHRF1 UIMC1 ULK1 ULK2 ULK3 UNC45A UNC80 UNC93B1 UPF1 UPF2
UQCRC2 URGCP USE1 USH1C USO1 USP10 USP15 USP39 USP48 USP8 USP9X UTRN VAC14 VAMP3 VAMP7 VAMP8 VAPA VAPB VARS1 VASP VAV2 VCP VDAC2 VIM VIPAS39
VPS11 VPS16 VPS18 VPS25 VPS26A VPS28 VPS29 VPS33A VPS33B VPS35 VPS36 VPS37B VPS39 VPS45 VPS4A VPS4B VPS51 VPS52 VRK1 VTA1 VTI1A WAPL WASF2 WASH2P WASHC2A
WASHC4 WASHC5 WASL WBP2 WDFY1 WDFY3 WDR18 WDR26 WDR33 WDR5 WDR6 WDR77 WIZ WLS XPO1 XPO4 XPO6 XPO7 XPOT XRCC4 XRCC5 XRCC6 XRN2 YAE1 YBEY
YBX1 YBX3 YIF1A YKT6 YTHDC2 YTHDF2 YWHAE YWHAG YWHAH YWHAQ YWHAZ YY1 ZC3H4 ZC3HAV1L ZFPL1 ZFYVE1 ZMPSTE24 ZNF326 ZNF510 ZNF638 ZW10 ZWILCH ZWINT
